Organism: Macaca mulatta
Source: Gene Ontology annotations
Aspect: molecular function
Evidence codes: IBA biological aspect of ancestor; IEA electronic annotation

Genes annotated directly (1):
- NUDT18 (nudix hydrolase 18): enables, IBA; IEA

GO term: 8-oxo-GDP phosphatase activity
Catalysis of the reaction 8-oxo-GDP + H2O = 8-oxo-GMP + phosphate.
Identifier: GO:0044716
Parent terms: is a nucleoside diphosphate phosphatase activity
